# RCHACV

Organism: Homo sapiens
Source: Harmonizome dataset DepMap CRISPR Gene Dependency
Set type: cell line
Association: gene-cell line associations by sensitivity of cell line to gene knockdown
Measurement: relative cell proliferation

Genes (729):
ACP1, ERGIC1, VPREB1, CBX2, GPD1L, AIFM2, ZNF608, CD79A, NHLRC4, TOP2B, PIK3AP1, CD81, ERG, MAML3, PHC2, TLNRD1, PTEN, BMI1, PDXK, CD74, CFAP107, TBPL1, GCLM, AHDC1, SS18,
MUC5B, SYK, DCTD, SLC7A11, ATXN1L, ELF1, COQ6, ASB3, MLLT1, CD79B, PDE7A, IGLL1, ID3, IRX2, CIMAP1B, KCNJ2, PKNOX1, NDRG3, ZNF865, GNPTAB, ACMSD, PPP3R1, CREB1, ERMP1, AGPS,
GCLC, CARNMT1, RERE, GPBP1, PRDX6, CD19, CTNS, PIK3R1, LIPT2, RHOH, GTPBP3, PRDM15, ZNF680, SLC26A9, RNF2, PBX1, MTF2, RPL10L, ATP6V0A2, MEF2C, SSTR4, FBXL5, TCF3, BCL7A, AGPAT2,
SPAG7, MSL3, BTBD16, HOXD12, PAX5, DNAJC3, GSS, SEL1L, SECISBP2, NUDT5, DNAJC24, LZTR1, ANKH, COPS7B, FBLN5, RUNX1, SYT6, MTCH1, SALL3, ZSWIM6, E2F4, ZBTB10, SPDYE4, CDH15, NCKAP1L,
ZXDC, UNK, BASP1, NAP1L1, NKTR, RLF, SLC52A3, SMR3A, EBF1, SCLY, MCOLN1, TLE4, AKAP9, ASB1, GALE, THRA, THAP3, CSTF2T, CPLX1, MSI2, PIK3CD, APOH, NIM1K, SSH2, KRIT1,
CYP7B1, DLX4, TOR1A, DYNC1LI1, IL36RN, CCM2, PDZD8, TPK1, EZH2, LRP8, ABI3BP, UBTD1, GPSM1, GPR161, GUCY2C, AVEN, PSME4, PDK3, PRR22, RREB1, ALAD, CNKSR1, GALNT15, OR52L1, CLIP3,
CILP2, ZC3H4, MECR, OR2T8, OR51F2, COX14, WSB1, DNAJC2, IL17REL, LAMC3, EVPL, HMBS, PET100, IDI1, PPP1R26, KDM3B, ADK, SPI1, INAFM1, MORF4L1, HAAO, MAFK, COMMD3, ALG9, SLC25A19,
GANAB, MDH2, MS4A10, PTGFRN, PUS3, SLC52A2, ESYT2, TSPAN16, HCCS, CDH4, OR10K2, NUP37, IKZF1, DNAJB11, B3GAT1, PREPL, RER1, POTEF, TRIM7, CAVIN2, CLDN9, ERP29, DDI2, ZKSCAN3, PRAMEF1,
ZIC5, NPAP1, SLC5A11, PCYT2, FAM193B, SMARCC1, IRF2BP1, PRXL2A, UBE2T, TMEM178B, GTF2H5, OR6Q1, CHD7, RAD23B, CACNA1F, EEF1D, WDR20, QTMAN, ADM, SP2, PRB2, MNT, SUSD2, PQBP1, LIPT1,
ATP13A1, LEF1, COMMD10, SH2B3, RNF166, PAPOLA, GCGR, CTSL, TSKU, PFN3, EXOC3L1, HOXC13, ACSM4, IWS1, SLC8B1, EPO, WASHC3, RADIL, MTNR1B, UNC93A, ARID1B, RBFA, COL9A1, YBEY, KGD4,
PHF23, MEX3B, SLC52A1, NOTUM, ALG3, PPY, ERCC4, DDX31, PEDS1, ATRX, SFT2D3, GON4L, THAP8, COQ7, IRF2, MSL2, SLC25A25, DHX29, HSPB1, PEX10, DCAF15, PKIB, ABCC3, RAD51B, NCOR2,
ZNF219, HIF1AN, IGDCC4, IRF2BP2, CBARP, CCDC93, GFM2, USP34, FAM181A, PER1, RAD50, HAVCR1, TRPV4, CCDC47, ATMIN, RFFL, SLC9A3, MICOS13, UBE2J1, WASHC4, CES3, DCDC2, AP3D1, LAMTOR1, ELAVL3,
FYB1, BLNK, FH, PHPT1, EPSTI1, NFATC3, SLC6A20, VEZF1, PCDHAC1, TFG, ALG12, OSGIN2, RBM26, ATAD5, HDGFL1, MYOF, DCPS, FGF11, ZNF292, MOGS, NCLN, TAF15, EIF3K, ZNF98, SVEP1,
SEPHS1, DOT1L, UROS, KRTAP5-6, MYB, PBX2, FOXRED1, SMARCAL1, THBS2, KDM5C, EIF4E2, PRAMEF20, FBXO38, ADAMTS17, SLX4, FANCC, EMC6, IRF3, OR2K2, SH3PXD2A, HAS1, IRF4, DCP2, NOTCH4, PAEP,
PPCDC, ANKRD18A, CDCA4, KMT2B, CMC1, SLC37A3, FANCI, FLI1, FAM53A, CIMIP7, DMAC2, AKTIP, MRPS33, MCAT, COQ5, ZFAT, DET1, UMOD, ARID1A, GNPAT, ANKFN1, SMIM11, KRTAP10-11, BRWD1, DPH6,
DERL1, CELF2, TMEM132D, OXSM, AGK, FRA10AC1, RNASEH2A, FBXO11, MCM9, UBE3D, FAM8A1, CBX8, SMC1B, NBEAL1, ALAS1, FAM222A, CCDC40, KRT33B, CNOT11, APBB1, DNAJC25, PGC, ZDHHC7, CDK13, ELAVL1,
C20orf144, ZNF479, PTPRN, FANCL, DDB2, TNF, LYSET, TPRN, REXO2, HSPA2, THAP12, PDK1, TRIM28, KMT2A, CARD14, IGSF8, ZNF281, CNOT10, MTF1, OR5L2, PMVK, RNASEH1, H2BC14, GPR132, PET117,
HDAC2, AXIN1, KLRC2, MAPKAP1, CLVS1, CKB, CABIN1, NDUFS7, IRAG2, PLBD2, SLC16A1, CCND3, FBXW5, FOXD4L5, PAPLN, CBFB, HNRNPA0, ANKRD52, SOX17, FOXJ1, B3GALNT1, MRPL11, MAP4K4, KLHL26, CSK,
SIN3B, ABHD18, TRIP13, USP46, ZEB2, RGS16, CCNT1, TCHH, SIDT2, JPH3, MATR3, MTFMT, AKT2, WDR89, SPMAP2, FAM229B, CAB39, ADCY3, KRT14, RALBP1, HS3ST2, RBM6, PLAC8, GOT2, TNNT2,
CARS2, NYAP2, CASP14, AP3B1, CHD8, MANF, AK2, DHX35, C1GALT1, AAGAB, LRPAP1, ZNF367, RPS6KB1, IGFBP7, DERL2, GIGYF2, RNFT2, ZNF423, SLC22A3, PAXIP1, NALCN, ONECUT3, PCDHGA12, LOX, VPS35L,
FLCN, VPS29, NSD3, KIF2B, ZNF583, PKDREJ, USP17L10, SDHA, OR8D4, TBC1D9B, TYSND1, MED16, PMM2, RSRC2, ITPRIPL2, RBM33, STOX1, SLC25A30, CCNJ, XPC, ZBTB24, TM2D1, PLS1, TTC22, SEC14L1,
CCSER2, UROC1, PDCD4, SURF1, MAN2A2, SCUBE2, OR2M4, VMA21, OR1J1, COA6, TMEM63A, WDR37, SURF4, ANKRD11, MDM4, ANAPC7, OR2A5, PGAP6, UGP2, PRAMEF11, UCN, DPH1, SPRN, CTNNBIP1, ST7L,
CRAMP1, USF2, S1PR4, HDAC11, GCSH, PI4KB, IQSEC2, ROR2, CHRNA2, ZNF382, MFSD12, CDIN1, OR4D6, NMNAT1, EIF4A2, UBE2G2, NDUFA1, PGM3, KRTAP5-3, LMTK1, AAAS, ACTBL2, ZNF439, C1orf210, SDHAF2,
TRIT1, WDR86, AKT1, SACK1G, MSANTD3, SETD1B, SEMA3F, GPS2, PPCS, TSC1, FAT4, ATF7, PAPPA2, SLC25A1, KRT12, ATP2B1, ELAVL4, PRKCSH, DIXDC1, CEBPG, DMRTB1, SLC25A12, FBXO6, EPC1, TMEM147,
DAXX, TRNAU1AP, MMGT1, CANX, CLUH, USP42, FANCA, ACAD9, RBMS3, MRPL42, DPH5, C22orf42, SPSB1, AKIRIN1, CEP55, TNFAIP1, HOXC9, MTIF2, SLC22A17, SLC16A5, CDCA7, BOK, CD300LG, CMIP, CCDC88C,
GP9, TRIM8, CLN3, ERN1, SLC29A1, SLC25A51, PCSK1N, IBA57, TP53I3, DARS2, MBD3, MGARP, SUCLG2, HVCN1, DLD, TAF3, SNAP47, ALG10, RAB5IF, RPS6KA1, ZNF576, ARMCX3, ATP1B3, SPANXN3, UGDH,
GET4, TMC8, AGBL4, MTIF3, SMARCD1, CYP2C9, DHCR24, TAFA5, CHD1, VPS8, H1-5, OR2T29, APC, PLAAT5, TNK1, MRPL52, HPX, DHODH, MINDY2, MEAF6, MEN1, SCX, TAAR5, TCF12, PER2,
HPS1, HROB, MTHFD1, NF1, GHDC, ADAMTSL5, OR4S1, TRMT61A, RTL8A, MRPL20, OR1D5, PTCHD4, TAF4, MT1M, MRPL47, SLC33A1, ISCA1, MED15, NEFH, RNASEH2C, STAG2, IER5L, ADCK5, ZNF683, ANKRD49,
TFB1M, SLC25A26, BECN1, RICTOR, UXS1, SNX20, SPRED2, TRAPPC14, ATXN2L, SLC41A1, PIGC, PEX7, MSC, RNF40, LAPTM5, DRAP1, RFWD3, GNG4, PLAUR, SLC9A9, SUFU, TRAM2, ELOF1, LMAN1L, GUCA2B,
MRPL48, SLC4A1, MTG1, CREBBP

Link: https://depmap.org/portal/cell_line/ACH-000922
